Organism: Danio rerio
Source: Alliance of Genome Resources disease annotations
Evidence codes: IEA electronic annotation

Associated genes (8):
- gli2a (GLI family zinc finger 2a): marker via orthology, IEA based on Gli2 (Rno)
- gli2b (GLI family zinc finger 2b): marker via orthology, IEA based on Gli2 (Rno)
- hnf1ba (HNF1 homeobox Ba): implicated via orthology, IEA based on HNF1B (Hsa)
- hnf1bb (HNF1 homeobox Bb): implicated via orthology, IEA based on HNF1B (Hsa)
- nog1 (noggin 1): implicated via orthology, IEA based on Nog (Mmu)
- nog3 (noggin 3): implicated via orthology, IEA based on Nog (Mmu)
- shha (sonic hedgehog signaling molecule a): marker via orthology, IEA based on Shh (Rno)
- shhb (sonic hedgehog signaling molecule b): marker via orthology, IEA based on Shh (Rno)

Disease: esophageal atresia/tracheoesophageal fistula
A gastrointestinal system disease that is characterized by abnormal development of the esophagus and trachea where the upper esophagus does not connect (atresia) to the lower esophagus and stomach and may also include tracheoesophageal fistula where the esophagus and the trachea are abnormally connected which allows fluids from the esophagus to get into the airways and interfere with breathing.
Identifier: DOID:0080171
Synonyms: Ea-Tef; esophageal atresia and/or tracheoesophageal fistula; esophageal atresia with or without tracheoesophageal fistula; tracheoesophageal fistula with or without esohageal atresia
Parent terms: is a esophageal atresia; is a Tracheoesophageal Fistula
